Bardet-Biedl Syndrome
Homo sapiens, Enrichr library GeDiPNet 2023

Set type: genes associated with a disease
Resource: http://gedipnet.bicnirrh.res.in/

Genes (34):
- ALMS1 (ALMS1 centrosome and basal body associated protein)
- ARL6 (ARF like GTPase 6)
- ASTN2 (astrotactin 2)
- BBIP1 (BBSome interacting protein 1)
- BBS1 (Bardet-Biedl syndrome 1)
- BBS10 (Bardet-Biedl syndrome 10)
- BBS12 (Bardet-Biedl syndrome 12)
- BBS2 (Bardet-Biedl syndrome 2)
- BBS4 (Bardet-Biedl syndrome 4)
- BBS5 (Bardet-Biedl syndrome 5)
- BBS7 (Bardet-Biedl syndrome 7)
- BBS9 (Bardet-Biedl syndrome 9)
- CCDC28B (coiled-coil domain containing 28B)
- CEP19 (centrosomal protein 19)
- CEP290 (centrosomal protein 290)
- CFAP418 (cilia and flagella associated protein 418)
- CFAP418-AS1 (CFAP418 antisense RNA 1)
- IFT172 (intraflagellar transport 172)
- IFT27 (intraflagellar transport 27)
- IFT74 (intraflagellar transport 74)
- KIF7 (kinesin family member 7)
- LPO (lactoperoxidase)
- LZTFL1 (leucine zipper transcription factor like 1)
- MKKS (MKKS centrosomal shuttling protein)
- MKS1 (MKS transition zone complex subunit 1)
- NPHP1 (nephrocystin 1)
- PIGX (phosphatidylinositol glycan anchor biosynthesis class X)
- SDCCAG8 (SHH signaling and ciliogenesis regulator SDCCAG8)
- TMEM67 (transmembrane protein 67)
- TRAPPC3 (trafficking protein particle complex subunit 3)
- TRIM32 (tripartite motif containing 32)
- TTC8 (tetratricopeptide repeat domain 8)
- WDPCP (WD repeat containing planar cell polarity effector)
- ZDHHC24 (zDHHC palmitoyltransferase 24)
